Compound: Edetate sodium
Species: Homo sapiens
Database: DSigDB
Evidence: text mining of abstracts

Genes named with it (86):
- STATH (statherin): PMID 20457067, 21355295, 22614457, 22460567, 21844571, 23740600
- MTHFR (methylenetetrahydrofolate reductase): PMID 24090469, 23358226, 22536880, 22652272, 22664498
- LNPEP (leucyl and cystinyl aminopeptidase): PMID 22196872, 23178587, 23107712, 23832002, 21366050, 22232014
- MTR (5-methyltetrahydrofolate-homocysteine methyltransferase): PMID 22125123, 24959373, 20095806, 22366824, 22038803, 24266731
- PON2 (paraoxonase 2): PMID 22204286, 21044894, 22428615, 23441121, 23441121, 24170778
- PRDX2 (peroxiredoxin 2): PMID 21317326, 24370255, 22522115, 23448268, 25084670, 22381626
- CDT1 (chromatin licensing and DNA replication factor 1): PMID 23803106, 23803106, 22773077, 21361037, 19798765, 19798765
- ACE (angiotensin I converting enzyme): PMID 21988540, 21366963, 22232014, 22200082, 22200082, 24355101
- REG3A (regenerating family member 3 alpha): PMID 21254421, 23277500, 23992285, 20597925, 21477257, 24355101
- FN1 (fibronectin 1): PMID 20348870, 23988606, 23447442, 24862708, 24862708, 19919176
- KAT5 (lysine acetyltransferase 5): PMID 23409010, 22204286, 21044894, 22428615, 19810006, 23441121
- CTSH (cathepsin H): PMID 20806257, 22281778, 21630504, 23482328, 23625608
- RAPGEF5 (Rap guanine nucleotide exchange factor 5): PMID 21359581, 23555094, 24669017, 20185605, 20613937, 21749320
- ACP2 (acid phosphatase 2, lysosomal): PMID 19189058, 21897055, 21689943, 19931315, 23682954, 20020199
- CPQ (carboxypeptidase Q): PMID 19189058, 21167291, 20938753, 19913106, 22609952, 21670530
- IRF6 (interferon regulatory factor 6): PMID 22522903, 24841756, 22342746, 23454582, 23940691
- PKD1P2 (polycystin 1, transient receptor potential channel interacting pseudogene 2): PMID 20356248, 21715970, 20933400, 22453806, 24006777, 22260050
- EFEMP2 (EGF-like fibulin extracellular matrix protein 2): PMID 23668606, 21860109, 24370255, 21506891, 20579738, 20542902
- PTPRC (protein tyrosine phosphatase receptor type C): PMID 20304388, 21976532, 22814402, 23441817, 21269947
- BBS9 (Bardet-Biedl syndrome 9): PMID 22193862, 24794982, 21331172, 24054681, 22689921, 22420988
- CDH2 (cadherin 2): PMID 22505615, 21215101, 20398401, 24465823, 22340429, 22340429
- SLC25A16 (solute carrier family 25 member 16): PMID 21366333, 22505416, 21904760, 20621729, 21423885, 22736326
- CD2 (CD2 molecule): PMID 20814092, 20471679, 20356248, 19716182, 21337493
- LCN1 (lipocalin 1): PMID 22708039, 24837950, 23053346, 23553105, 20493247, 20890103
- INS (insulin): PMID 24506168, 22920799, 22536213, 21520991, 20413872, 21700659
- AMY2A (amylase alpha 2A): PMID 20094713, 19430737, 20453894, 20176331, 20623432, 20109486
- PRSS3 (serine protease 3): PMID 21094123, 21420953, 21551952, 22813215, 23991587, 20061016
- F3 (coagulation factor III, tissue factor): PMID 22044540, 22019200, 20514485, 23373771, 23805984, 20078104
- PLXNA3 (plexin A3): PMID 20347022, 21898553, 21082828, 22280391, 22536596, 24576204
- ASRGL1 (asparaginase and isoaspartyl peptidase 1): PMID 22619604, 20737924, 22420331, 22561788, 24315852, 24144040
- EGFR (epidermal growth factor receptor): PMID 20610158, 23236539, 23419122, 21203834, 20598354, 23220378
- CYLD (CYLD lysine 63 deubiquitinase): PMID 22126706, 20045661, 21366283, 23949109, 20714544, 20795657
- PMCH (pro-melanin concentrating hormone): PMID 23007811, 22324888, 22551195, 22151199, 24009939, 23715348
- IL10 (interleukin 10): PMID 19913003, 23977717, 22835079, 21374796, 20444268, 23772882
- HPD (4-hydroxyphenylpyruvate dioxygenase): PMID 23078573, 19589387, 21760993, 22805956, 24031600, 24874349
- MMP24 (matrix metallopeptidase 24): PMID 21647705, 20384341, 21130897, 22975266, 23762636, 20059578
- F9 (coagulation factor IX): PMID 21635975, 19897068, 22310027, 21090506, 23448268, 20618708
- UBL4A (ubiquitin like 4A): PMID 23690191, 20133993, 20133993, 21073074, 21073074, 22299209
- CXCL12 (C-X-C motif chemokine ligand 12): PMID 22125123, 23325742, 24024210, 24024210, 21948620
- TRAPPC9 (trafficking protein particle complex subunit 9): PMID 20437727, 19929457, 20126883, 24749193, 20352307, 19955699
- PHETA1 (PH domain containing endocytic trafficking adaptor 1): PMID 24870718, 23128414, 21760993, 23775834, 24927145, 20387466
- RHO (rhodopsin): PMID 20071667, 22344471, 23889821, 22534113, 24509160, 23791966
- SLC7A1 (solute carrier family 7 member 1): PMID 21656082, 22341355, 22341355, 21565515, 20614788, 22161020
- OPTN (optineurin): PMID 22443589, 23110812, 20095806, 22405449, 21757933, 20840839
- POTEF (POTE ankyrin domain family member F): PMID 21163356, 23639805, 21152020, 22261468, 24465823, 20413728
- CFB (complement factor B): PMID 21715970, 20524430, 24063426, 24762567, 21366050, 20673213
- VIM (vimentin): PMID 21763903, 20045260, 20644314, 23277500, 24577818, 23992285
- TNF (tumor necrosis factor): PMID 21354269, 23977717, 23229667, 22794204, 21883894, 21722414
- PGP (phosphoglycolate phosphatase): PMID 20599633, 20359336, 22595911, 22736326, 22486378
- TJP1 (tight junction protein 1): PMID 22505615, 21612686, 23889821, 21174116, 24016781, 22656319
- ATP8A2 (ATPase phospholipid transporting 8A2): PMID 21455739, 24579371, 22079136, 23410932, 21693068, 24606335
- NDUFA5 (NADH:ubiquinone oxidoreductase subunit A5): PMID 22001848, 24027493, 20978656, 20464967, 22332825
- SLC25A20 (solute carrier family 25 member 20): PMID 23082521, 23991587, 23360323, 22163318, 19795222, 22359936
- CP (ceruloplasmin): PMID 21722414, 22949401, 22824865, 22824865, 22824865
- HBB (hemoglobin subunit beta): PMID 20673108, 21524644, 24800489, 21296974, 22324888, 22551195
- IL4 (interleukin 4): PMID 22366824, 22366824, 20362231, 23772882, 21073739
- PPARG (peroxisome proliferator activated receptor gamma): PMID 21146071, 19913003, 20413872, 20413872, 22736326, 20857895
- FEZF1 (FEZ family zinc finger 1): PMID 21376151, 21504815, 21130897, 22974712, 23178369, 23812816
- CSN2 (casein beta): PMID 23911872, 21047138, 19888572, 24895632, 24516320, 23936776
- MAPK3 (mitogen-activated protein kinase 3): PMID 24504017, 23988606, 22090124, 22090124, 24967969, 20181667
- CASP3 (caspase 3): PMID 23845871, 23229667, 24967969, 21359008, 23441817
- PLG (plasminogen): PMID 23069137, 21932842, 23564433, 23564433, 22677171, 22677171
- PITX1 (paired like homeodomain 1): PMID 23947185, 19782364, 23837738, 20109557, 24009749, 22340429
- EMCN (endomucin): PMID 24214532, 22347548, 21490156, 22155303, 24503343, 24371577
- SALL1 (spalt like transcription factor 1): PMID 21458647, 23833459, 21946493, 25001224, 20835574, 23841789
- MPO (myeloperoxidase): PMID 20599864, 21058976, 22862820, 20522176, 20580782, 20614788
- VCAM1 (vascular cell adhesion molecule 1): PMID 19836440, 21883894, 21263404, 24635052, 20951562
- CD4 (CD4 molecule): PMID 20309993, 23325742, 22284546, 21698125, 21374796
- LYZ (lysozyme): PMID 20882318, 22289622, 21535551, 21406376, 22569922, 21879832
- MMP9 (matrix metallopeptidase 9): PMID 22342361, 22342361, 21860240, 22677171, 20382857, 23433350
- WDTC1 (WD and tetratricopeptide repeats 1): PMID 20036207, 23531064, 24982866, 22128221, 21388249, 21475772
- CXXC1 (CXXC finger protein 1): PMID 20113785, 24461412, 20070748, 20652561, 21079362, 21079362
- EREG (epiregulin): PMID 24280893, 23449541, 24858357, 23205517, 20563633, 22128221
- NDUFA2 (NADH:ubiquinone oxidoreductase subunit A2): PMID 23624769, 21466808, 23226377, 23855348, 19836440, 20533393
- CYP2C8 (cytochrome P450 family 2 subfamily C member 8): PMID 23355205, 21192313, 24090469, 22428615, 20857895, 20857895
- MMP2 (matrix metallopeptidase 2): PMID 22010577, 22010577, 24395189, 22815623, 20452393, 20452393
- ACKR5 (atypical chemokine receptor 5): PMID 19913003, 23977136, 20040767, 20040767, 24273921, 21263404
- FLT3LG (fms related receptor tyrosine kinase 3 ligand): PMID 22537953, 20830938, 20299788, 24719982, 23788299, 22455269
- MUC7 (mucin 7, secreted): PMID 22432310, 21156137, 20646294, 24516320, 20387466, 19716182
- IL6 (interleukin 6): PMID 20095806, 22228250, 19913003, 23977717, 23977136, 22835079
- LDHA (lactate dehydrogenase A): PMID 22416895, 20642972, 22519457, 23370160, 21682679, 24876145
- IL2 (interleukin 2): PMID 24959373, 24959373, 24576679, 24576679, 20362231, 20362231
- PTH (parathyroid hormone): PMID 24072573, 21088157, 22365655, 22365655, 24012652, 22228250
- SOD1 (superoxide dismutase 1): PMID 23586910, 23613814, 23613814, 23178369, 22238013, 21403921
- ALB (albumin): PMID 18818101, 22977845, 21552716, 21351515, 21105760, 20078104
- GTF2A1L (general transcription factor IIA subunit 1 like): PMID 24246198, 22966539, 24630703, 22937837, 24582060, 22425481
